GO term: glycosphingolipid catabolic process
Species: Danio rerio
Database: Gene Ontology annotations
Description: The chemical reactions and pathways resulting in the breakdown of glycosphingolipid, a compound with residues of sphingoid and at least one monosaccharide.
Identifier: GO:0046479
Synonyms: glycosphingolipid breakdown; glycosphingolipid catabolism; glycosphingolipid degradation
Parent terms: is a glycosphingolipid metabolic process; is a glycolipid catabolic process; is a sphingolipid catabolic process
Child terms with annotated genes: ganglioside catabolic process (1); glycosylceramide catabolic process (4)
Aspect: biological process
Evidence codes: IEA electronic annotation

Genes annotated directly (1):
- gla (galactosidase, alpha): involved in, IEA

Further genes annotated to more specific terms (5):
- galca (galactosylceramidase a)
- galcb (galactosylceramidase b)
- gba1 (glucosylceramidase beta 1)
- gba2 (glucosylceramidase beta 2)
- neu3.5 (sialidase 3 (membrane sialidase), tandem duplicate 5)
